Organism: Homo sapiens
Source: miEAA, NPInter precursor

microRNAs (3):
hsa-mir-222, hsa-mir-6838, hsa-mir-30c-1

microRNA set: RP11-819C21.1
